mmu-miR-7002-3p
Mus musculus, DIANA-TarBase v9

Targets supported by HITS-CLIP (2):
- Prkx (protein kinase, X-linked)
- Srrm2 (serine/arginine repetitive matrix 2)
